myostatin
Homo sapiens, Harmonizome dataset GeneRIF Biological Term Annotations

Set type: biological term
Association: gene-biological term associations from literature-supported statements describing functions of genes
Measurement: association by literature curation

Genes (20):
- POU5F1 (POU class 5 homeobox 1)
- IGF1 (insulin like growth factor 1)
- DMD (dystrophin)
- MTOR (mechanistic target of rapamycin kinase)
- AKT1 (AKT serine/threonine kinase 1)
- GDF11 (growth differentiation factor 11)
- SOCS3 (suppressor of cytokine signaling 3)
- WFIKKN2 (WAP, follistatin/kazal, immunoglobulin, kunitz and netrin domain containing 2)
- MAPK3 (mitogen-activated protein kinase 3)
- SMAD2 (SMAD family member 2)
- NANOG (Nanog homeobox)
- MSTN (myostatin)
- SMAD3 (SMAD family member 3)
- TCF7L2 (transcription factor 7 like 2)
- MAPK14 (mitogen-activated protein kinase 14)
- FST (follistatin)
- INHBA (inhibin subunit beta A)
- WFIKKN1 (WAP, follistatin/kazal, immunoglobulin, kunitz and netrin domain containing 1)
- NFKB1 (nuclear factor kappa B subunit 1)
- HGF (hepatocyte growth factor)
